# Basophil Bone Marrow Mouse

Organism: Mus musculus
Source: Enrichr library CellMarker 2024
Set type: marker genes of a cell type
Resource: http://bio-bigdata.hrbmu.edu.cn/CellMarker/

Genes (13):
Srgn Gata2 Ifitm1 Mpo Foxp1 Stat3 Csrp3 Etv6 Ly6e Cebpa Cd53 Runx1 Cpa3
